mitophagy
Candida albicans SC5314, Gene Ontology annotations

The selective autophagy process in which a mitochondrion is degraded by macroautophagy.

Identifier: GO:0000423
Synonyms: macromitophagy
Parent terms: is a autophagy of mitochondrion; is a macroautophagy
Aspect: biological process
Evidence codes: IBA biological aspect of ancestor; IEA electronic annotation; IMP mutant phenotype

Genes annotated directly (5):
- ATG1 (serine/threonine protein kinase): acts upstream of or within, IEA | involved in, IBA
- ATG11: acts upstream of or within, IMP PMID:31284951
- CAALFM_C405620CA (uncharacterized protein): acts upstream of or within, IEA
- MCP1: acts upstream of or within, IMP PMID:33633712
- VAM6: acts upstream of or within, IMP PMID:34057669

Genes annotated directly: involved in, IBA (9):
CAALFM_CR03220CA ATG5 ATG17 CAALFM_C402670WA AUT7 SNX4 ATG13 ATG9 APG7
